Gene set: Human alphaherpesvirus 1 uracil-DNA glycosylase (gene: UL2)
Species: Homo sapiens
Database: Enrichr library Virus-Host PPI P-HIPSTer 2020
Set type: human proteins that interact, or are predicted to interact, with a virus or viral protein
Resource: http://phipster.org/

Genes (13):
- BAG3 (BAG cochaperone 3)
- CDK2 (cyclin dependent kinase 2)
- CSNK2A1 (casein kinase 2 alpha 1)
- ELAVL1 (ELAV like RNA binding protein 1)
- FN1 (fibronectin 1)
- GRB2 (growth factor receptor bound protein 2)
- PSMA3 (proteasome 20S subunit alpha 3)
- RAD23B (RAD23 nucleotide excision repair protein B)
- SRC (SRC proto-oncogene, non-receptor tyrosine kinase)
- SUMO2 (small ubiquitin like modifier 2)
- UNG (uracil DNA glycosylase)
- YWHAQ (tyrosine 3-monooxygenase/tryptophan 5-monooxygenase activation protein theta)
- YWHAZ (tyrosine 3-monooxygenase/tryptophan 5-monooxygenase activation protein zeta)
